Organism: Rattus norvegicus
Source: MSigDB C2, Enrichment Map gene sets
Note: members projected from human orthologs

Genes (40):
Atr, Crebbp, Csf1, Csf1r, Egf, Egfr, Eif2ak2, Gab1, Grb2, Hgf, Ins2, Insr, Itga1, Itgb1, Jak1, Jak3, Kpna2, Kpnb1, Lman1, Met, Pdgfb, Pdgfrb, Pias1, Pik3cb, Pik3cd,
Pik3r1, Pik3r2, Pik3r3, Ptpn1, Ptpn2, Rab4a, Shc1, Sos1, Src, Stat1, Stat3, Stat5a, Stat5b, Stat6, Vegfa

Pathway: PID_TCPTP_PATHWAY
